Organism: Homo sapiens
Source: MSigDB 2026.2.Hs, Human Phenotype Ontology

Members (81):
MCIDAS RSPH4A SH3KBP1 NFKB1 DNAJB13 NME5 ACP5 ZNF341 ADA2 NFKB2 SEC61A1 STXBP2 USB1 TNFRSF13C HYDIN DNAH5 RSPH1 TBK1 COL5A2 RAC2 ICOS IKZF2 CD19 RNF168 MAU2
IL17RA MDM4 NFKBIA DNAAF1 WAS IRF2BP2 CFI DNAI2 ZMYND10 BRWD1 LRBA NCF4 TMCO1 IVNS1ABP PRKCD COL5A1 DNAAF6 DNAAF2 CR2 SPI1 ICOSLG STK4 FCGR3A ALMS1 NEK10
STK36 ODAD2 TNFRSF9 IKBKG DNAAF5 CFAP74 DNAAF11 SPAG1 GAS2L2 IKBKB TNFRSF13B DOCK8 MAGT1 CFAP298 ITPR3 DRC2 SPINK5 IGHM SASH3 PSMB8 DNAAF4 NME8 MGP IRF4 ODAD1
BTK UNC119 TRAF3 PIK3CD IL21R TBX1

Gene list: HP_RECURRENT_SINUSITIS
Recurrent sinusitis. A recurrent form of sinusitis. [https://orcid.org/0000-0002-0736-9199]
Exact source: HP:0011108
